Organism: Mus musculus
Source: Rat Genome Database disease ontology annotations
Evidence codes: IEP expression pattern; ISO sequence orthology

Genes annotated directly (2):
- Trp63 (transformation related protein 63): IEP PMID:12167247
- Aldh3a1 (aldehyde dehydrogenase family 3, subfamily A1): ISO from CTD PMID:28038895

Further genes annotated to more specific terms (1):
Ifng

Disease: Corneal Injuries
Damage or trauma inflicted to the CORNEA by external means.
Identifier: DOID:9004321
Synonyms: Cornea Injuries; Cornea Injury; Corneal Damage; Corneal Damages; Corneal Injury; Corneal Scar
Parent terms: is a corneal disease; is a Eye Injuries
Child terms with annotated genes: Corneal Perforation (1)
